Organism: Aspergillus nidulans FGSC A4
Source: Gene Ontology annotations
Aspect: cellular component
Evidence codes: IBA biological aspect of ancestor; IEA electronic annotation

Genes annotated directly (2):
- sconB: part of, IBA; IEA
- skpA: part of, IEA

GO term: nuclear SCF ubiquitin ligase complex
A ubiquitin ligase complex, located in the nucleus, in which a cullin from the Cul1 subfamily and a RING domain protein form the catalytic core; substrate specificity is conferred by a Skp1 adaptor and an F-box protein. SCF complexes are involved in targeting proteins for degradation by the proteasome. The best characterized complexes are those from yeast and mammals (with core subunits named Cdc53/Cul1, Rbx1/Hrt1/Roc1).
Identifier: GO:0043224
Synonyms: nuclear cullin complex; nuclear SCF complex; nuclear Skp1/Cul1/F-box protein complex
Parent terms: is a nuclear ubiquitin ligase complex; is a SCF ubiquitin ligase complex
